Gene set: PMC10450211__F1
Species: Homo sapiens
Database: Harmonizome dataset PFOCR Pathway Figure Associations 2024
Description: An Illustration of the circRNAs that directly or through specific miRNA sponges activate the Wnt signaling pathway and play a role in the progression of lung cancer (Pathway Figure Optical Character Recognition, )
Study: PMC10450211
Link: https://pfocr.wikipathways.org/figures/PMC10450211__F1.html
Set type: pathway
Association: protein-pathway associations extracted from figures in published literature
Measurement: association by literature curation

Genes (10):
CCT3, FGF7, KLF8, FZD4, NOVA2, SOX4, BIRC6, TNF, PLAGL2, ZNF124
